1,9-Pyrazoloanthrone
Homo sapiens, DSigDB

Evidence: kinase inhibitor profiling, Roche panel

Targets (3):
- AURKB (aurora kinase B): Ki 10.0 nM
- MARK3 (microtubule affinity regulating kinase 3): Ki 3.98107 nM
- NTRK3 (neurotrophic receptor tyrosine kinase 3): Ki 7.94328 nM
